# Aplasia/hypoplasia of the humerus

Organism: Homo sapiens
Source: Human Phenotype Ontology gene annotations

Absence (due to failure to form) or underdevelopment of the humerus.

Genes with this phenotype in their diseases (2):
- RBM8A (RNA binding motif protein 8A): Thrombocytopenia-absent radius syndrome (ORPHA:3320, frequent); thrombocytopenia-absent radius syndrome (OMIM:274000, 50%)
- ATP7A (ATPase copper transporting alpha): Occipital horn syndrome (ORPHA:198, occasional)

Further genes annotated to more specific terms (35):
- POLR3A (RNA polymerase III subunit A)
- KIAA0753 (KIAA0753)
- MTHFS (methenyltetrahydrofolate synthetase)
- GNPAT (glyceronephosphate O-acyltransferase)
- MYSM1 (Myb like, SWIRM and MPN domains 1)
- PEX5 (peroxisomal biogenesis factor 5)
- LONP1 (lon peptidase 1, mitochondrial)
- GSC (goosecoid homeobox)
- GDF5 (growth differentiation factor 5)
- FAAP100 (FA core complex associated protein 100)
- FZD2 (frizzled class receptor 2)
- PTBP1 (polypyrimidine tract binding protein 1)
- IFT140 (intraflagellar transport 140)
- NOG (noggin)
- ALG12 (ALG12 alpha-1,6-mannosyltransferase)
- AGPS (alkylglycerone phosphate synthase)
- LMBR1 (limb development membrane protein 1)
- RNU4ATAC (RNA, U4atac small nuclear)
- TBX5 (T-box transcription factor 5)
- CCN2 (cellular communication network factor 2)
- SALL4 (spalt like transcription factor 4)
- TBX3 (T-box transcription factor 3)
- RECQL4 (RecQ like helicase 4)
- ESCO2 (establishment of sister chromatid cohesion N-acetyltransferase 2)
- TGDS (TDP-glucose 4,6-dehydratase)
- FLNB (filamin B)
- ZIC3 (Zic family zinc finger 3)
- TNFRSF11B (TNF receptor superfamily member 11b)
- SNRPB (small nuclear ribonucleoprotein polypeptides B and B1)
- IHH (Indian hedgehog signaling molecule)
- GPC6 (glypican 6)
- FLNA (filamin A)
- GNPNAT1 (glucosamine-phosphate N-acetyltransferase 1)
- IFT122 (intraflagellar transport 122)
- SUCLG1 (succinate-CoA ligase GDP/ADP-forming subunit alpha)

Identifier: HP:0006507
Synonyms: Absent/small long bone in upper arm; Absent/underdeveloped long bone in upper arm
Parent terms: is a Aplasia/hypoplasia involving bones of the upper limbs; is a Abnormal humerus morphology
Child terms with annotated genes: Absent humerus (1); Hypoplastic distal humeri (2); Short humerus (36)
